ABalaapapa
Caenorhabditis elegans, WormBase anatomy annotations

embryonic cell

Identifier: WBbt:0005920
Parent terms: is a apoptotic cell; is a embryonic cell

Genes expressed here (5):
- egl-18 (Putative transcription factor egl-18): WBPaper00004833
- hcp-3 (Histone H3-like centromeric protein hcp-3): uncertain, WBPaper00005281
- elt-6 (Transcription factor elt-6): WBPaper00004833
- zip-8 (bZIP transcription factor 8): WBPaper00040986
- sup-37 (C2H2-type domain-containing protein): WBPaper00040986
